Gene list: CHiP SOX2-18555785
Species: Mus musculus
Database: Enrichr library ESCAPE
Study: PMID:18555785
Set type: gene sets from embryonic stem cell studies: binding targets, perturbation responses, interactions and screen hits
Resource: http://www.maayanlab.net/ESCAPE/

Genes (497):
Ovca2, Grpel2, Pdgfa, Cnot10, H4c11, Slco4c1, Pla2g1b, Ndufb4, Tfpi, Fah, Rrm2, Stmn1, Sulf2, Brinp2, Timp4, Adgra2, Srsf7, Or5p81, Crip2, Helb, Uba3, Fdft1, Zscan10, She, Pkia,
Efnb3, Stk35, Ifitm2, Zfp560, Mapk1ip1, Chd7, Klf7, Kifc3, Sfpq, AW555464, Nedd4, Efs, Mpp2, Pin4, Dnai7, Reep3, Ndufaf3, Gng8, Zfp64, Agfg2, Sacs, Zbtb40, Zfp553, Ccnc, Adrm1,
AI846148, Lefty2, Junb, Rps26, Tpd52, Zfas1, Fzd2, 0610025P10RIK, Zscan2, Dpagt1, Amacr, Spp1, Ttll5, Etv6, Slc1a5, Hbp1, Reep5, BC053749, Shld2, Riiad1, Spred1, Zfp819, Myt1, Klhl34, Muc1,
Etfrf1, Gdf5, Zkscan17, Kat7, Sh2d4b, Ccn2, Zfp568, Cd300lg, Mme, BC031353, Sall1, Mbd3, Gsta4, Kcnn2, L3hypdh, Rlim, Thbs2, Stag1, Akap19, Cobl, Rbmxl1, Ttf1, Dido1, Ankle2, Myo1e,
Mtf2, Rerg, Errfi1, Snapc3, Wdr77, Fktn, Saxo6, Cenpl, Gmnn, Lpp, Akap1, S1pr2, H1f5, Gstm7, Phtf2, Bdh2, Neurog1, 1700102P08Rik, Sesn3, Rbmxl2, Ensa, Ubn2, Ndufa7, Tcea1, Slco5a1,
Srsf6, Mdk, Tubb5, Sash1, Tssk3, Rfx4, Pde12, Rif1, BC023744, Epb41l4a, Fbxl12, Macroh2a2, Neurl2, Il17rd, Mybl1, Nid2, Arhgap12, Jkamp, Dynll1, Rps21, B4galt6, Csnk1g2, Atg12, Cd109, Mib2,
Ano6, Clip3, Ap4m1, Lgr4, Ccdc174, Hnrnpu, Polr1f, Ptprz1, Acot1, Gadd45a, Tia1, Fundc1, Ppdpf, Lrrc2, Steap2, Sall4, Rsbn1, Abl1, Upp1, Slc5a11, Prkcq, Shf, Trp53bp1, Cox8b, Pigz,
Eya1, Zfp36l1, Rhof, Rpl21, Gid8, Brca1, Stk38, G2e3, C2cd5, Cdr2, BC013481, Hrh2, Vrtn, Aqp11, Dppa3, Slc16a6, Cd38, Ldhb, Kcnh8, Polb, Ssrp1, Srrm4, Abcg1, Ly6e, Midn,
Sfxn1, Zfpl1, Matcap1, Ntmt1, Uhrf2, Bfsp1, Zbtb44, Ccn1, Tmed4, Nectin3, Ptma, Llgl1, Pou5f1, Skor1, Prmt8, Polr2j, Slc38a4, Hs6st2, Il6st, Cckar, Basp1, Msh6, H2bc3, Nanog, Smcr8,
Arl6ip5, Trim8, Gtf3c6, Mcm7, Hoxb13, Zfp182, Pik3r3, Bmerb1, Ssr2, Cripto, Smug1, Slc15a1, Scgb3a1, H3c1, Tedc1, Fbxl19, Scube3, Cldn4, BC017133, Aurkb, Sinhcaf, Akr1c14, Slc25a36, Asxl1, Atp5pb,
Or6c216, H1f1, Trim44, Lrrtm3, Mycn, Klhl24, Top3b, Vegfc, Aptx, Mogat1, Clk1, H1f2, Fam25a, Zfp428, Tcf7, Tubb2b, Tor1a, Jam2, Dars2, Efna4, Hmmr, Klf2, P2rx3, Zw10, Rnase11,
Rfc3, Mrps23, Wipi2, Emsy, Grhl2, Plcxd1, Casq2, Ak3, Hnrnpab, Uck2, Jarid2, Ubl5, Acp6, Gzf1, Porcn, Rbm41, Gls, Ubald2, Zfp13, Sec24d, Mrm2, Dnaaf3, Ubb, Nudt1, Sp3,
Ttl, Cep120, Srgap3, Ppp1r16b, Rps23rg1, Zbtb45, Gpx4, Washc4, Aqp3, Cpsf4l, Rnf182, Poldip3, Usp5, Ifitm7, Cxxc1, Defb41, Setx, Myo1b, Defb1, Heatr3, Timm21, Pex39, Ppp1r7, Nr2c2ap, Atg10,
Dhx8, Hspb6, Glod5, Tmem154, Supt6, Esam, Btn2a2, Gad2, Etv1, D630039A03Rik, Calm3, Cstf3, Insm1, Tmem135, Tek, Mycl, LOC547127, Pafah2, Ccdc60, Slc29a2, Phc1, Rps19, Trim28, Cdca5, Oaz1,
Col4a2, Lgr6, AK122525, Shroom3, Per2, Gja1, 2810408A11Rik, Ctsa, Foxr2, Klf16, Mobp, Lgi2, BC026585, Polr3e, Rfx2, Ecd, Leo1, Grap2, Fos, Pfkfb3, Pdlim5, Rassf1, Os9, Ube2n, Frat2,
Akr1cl, Gsk3a, Ebf3, Enc1, Slc39a10, Sumo2, Mreg, Rhbdd2, Dmrta2, Nbr1, Il25, Ccn4, Rps9, Ylpm1, Ttc23, Vps28, Trh, Dync1i2, H2ac22, Snx10, Xrcc5, Rpl18, Dusp1, Klhl5, Bsdc1,
Thoc1, Mrpl36, Nrarp, Cnot9, Sf3a2, Dnajb4, Anapc5, Zfp810, Ttc39b, Notch1, BC052040, Dalrd3, Nupr2, Gjc1, Txlng, H2ax, Zcchc14, Slc39a14, Hmgb1, Mkrn1, Alg8, Vmn1r219, Celf3, Fubp1, Insl3,
Gadd45b, Dll4, Adipor2, Cldn5, Socs3, Grik3, Spmap1, Ap2m1, Bbs2, Rbbp7, Dhx40, Mybph, Mex3a, Lefty1, Zfp668, D030056L22Rik, Mtmr12, Sphk2, Top3a, Dbf4, Cit, Mdc1, Zfp90, Fbxw10, Rax,
Adam15, Sncg, Plekha1, Lama1, Mad2l1, Ect2, Ctnnb1, Pdlim1, Ebi3, Slc25a1, Psmd8, Agpat5, Hoxb1, Id2, Atg14, Noazfp, Hs3st3b1, Hdac9, Zfp128, Pipox, Dmtn, Cited2, Zfp704, Slc39a8, Banp,
Dpys, Zfp646, Gadd45g, Ndufs6, Vgf, Notum, Snx11, Dpysl4, Or8b49, Moap1, Bmf, Ap3s1, D430018E03Rik, Zfp207, Wrap53, Arih1, Plscr1, Myo10, Dus1l, AA536717, Caprin1, Raver1
